GO term: fever generation
Species: Bos taurus
Database: Gene Ontology annotations
Description: The heat generation process that results in a rise in body temperature above the normal, often as a response to infection.
Identifier: GO:0001660
Parent terms: is a acute-phase response; is a heat generation
Aspect: biological process
Evidence codes: IEA electronic annotation

Genes annotated directly (2):
- IL1B (interleukin 1 beta): involved in, IEA
- IL1A (interleukin 1 alpha): involved in, IEA
